# progressive myoclonus epilepsy 9

Organism: Caenorhabditis elegans
Source: Alliance of Genome Resources disease annotations
Evidence codes: IEA electronic annotation

A progressive myoclonus epilepsy characterized by childhood-onset severe myoclonic and tonic-clonic seizures and early-onset ataxia that has material basis in homozygous or compound heterozygous mutation in the LMNB2 gene on chromosome 19p13.3.

Associated genes (6):
- lmn-1 (Lamin-1): implicated via orthology, IEA based on LMNB2 (Hsa)
- ifa-3 (Intermediate filament protein ifa-3): implicated via orthology, IEA based on LMNB2 (Hsa)
- ifb-2 (Intermediate filament protein ifb-2): implicated via orthology, IEA based on LMNB2 (Hsa)
- ifc-1 (Intermediate filament protein ifc-1): implicated via orthology, IEA based on LMNB2 (Hsa)
- mua-6 (Intermediate filament protein ifa-2): implicated via orthology, IEA based on LMNB2 (Hsa)
- ifa-1 (Intermediate filament protein A;Intermediate filament protein ifa-1): implicated via orthology, IEA based on LMNB2 (Hsa)

Identifier: DOID:0111450
Synonyms: EMP9; EPM9; PME type 9; progressive myoclonic epilepsy 9; progressive myoclonic epilepsy due to LMNB2 deficiency; progressive myoclonic epilepsy type 9
Parent terms: is a autosomal recessive disease; is a progressive myoclonus epilepsy
